eye pigmentation
Bos taurus, Gene Ontology annotations

Establishment of a pattern of pigment in the eye of an organism.

Identifier: GO:0048069
Parent terms: is a developmental pigmentation
Aspect: biological process
Evidence codes: IEA electronic annotation

Genes annotated directly: involved in, IEA (5):
- TYRP1 (tyrosinase related protein 1)
- DCT (dopachrome tautomerase)
- TYR (tyrosinase)
- RAB38 (RAB38, member RAS oncogene family)
- BLOC1S6 (biogenesis of lysosomal organelles complex 1 subunit 6)
